Gene list: negative regulation of leukocyte activation
Species: Homo sapiens
Database: Harmonizome dataset GO Biological Process Annotations 2023
Description: Any process that stops, prevents, or reduces the frequency, rate, or extent of leukocyte activation. (Gene Ontology, GO_0002695)
Link: http://amigo.geneontology.org/amigo/term/GO_0002695
Set type: biological process
Association: gene-biological process associations from curated gene annotations
Measurement: association by literature curation

Genes (18):
- HAVCR2 (hepatitis A virus cellular receptor 2)
- ZC3H12A (zinc finger CCCH-type containing 12A)
- GRN (granulin precursor)
- IL4 (interleukin 4)
- IL31RA (interleukin 31 receptor A)
- FCGR2B (Fc gamma receptor IIb)
- CD300LF (CD300 molecule like family member f)
- MILR1 (mast cell immunoglobulin like receptor 1)
- CD84 (CD84 molecule)
- GPER1 (G protein-coupled estrogen receptor 1)
- LILRB4 (leukocyte immunoglobulin like receptor B4)
- LRFN5 (leucine rich repeat and fibronectin type III domain containing 5)
- NR1H3 (nuclear receptor subfamily 1 group H member 3)
- FN1 (fibronectin 1)
- CD200 (CD200 molecule)
- BPI (bactericidal permeability increasing protein)
- CD300A (CD300a molecule)
- CD33 (CD33 molecule)
